surfactant homeostasis (GO:0043129)
Homo sapiens, miEAA, GO Annotations indirect mature

microRNAs (227):
hsa-miR-6759-5p, hsa-miR-216a-3p, hsa-miR-6129, hsa-miR-6127, hsa-miR-5692c, hsa-miR-503-5p, hsa-miR-1252-3p, hsa-miR-1273c, hsa-miR-7112-3p, hsa-miR-3192-5p, hsa-miR-4263, hsa-miR-299-3p, hsa-miR-16-5p, hsa-miR-548ah-5p, hsa-miR-126-5p, hsa-miR-3658, hsa-miR-491-5p, hsa-miR-940, hsa-miR-6875-3p, hsa-miR-451b, hsa-miR-942-3p, hsa-miR-4719, hsa-miR-6133, hsa-miR-145-5p, hsa-miR-4728-5p,
hsa-miR-134-5p, hsa-miR-6818-5p, hsa-miR-96-5p, hsa-miR-363-5p, hsa-miR-29b-3p, hsa-miR-6508-3p, hsa-miR-125b-5p, hsa-miR-2110, hsa-miR-3924, hsa-miR-568, hsa-miR-4735-5p, hsa-miR-126-3p, hsa-miR-6769a-5p, hsa-miR-17-5p, hsa-miR-3126-5p, hsa-miR-6760-5p, hsa-miR-129-5p, hsa-miR-646, hsa-miR-7843-3p, hsa-miR-6838-5p, hsa-miR-6873-5p, hsa-miR-3646, hsa-miR-362-3p, hsa-miR-485-5p, hsa-miR-4796-3p,
hsa-miR-329-3p, hsa-miR-504-5p, hsa-miR-519a-3p, hsa-miR-149-3p, hsa-miR-429, hsa-miR-140-5p, hsa-miR-665, hsa-miR-335-5p, hsa-miR-576-5p, hsa-miR-3689b-3p, hsa-miR-4497, hsa-miR-4510, hsa-miR-203a-3p, hsa-miR-106b-5p, hsa-miR-3929, hsa-miR-4516, hsa-miR-127-5p, hsa-miR-6893-5p, hsa-miR-4635, hsa-miR-4725-3p, hsa-miR-6779-5p, hsa-miR-4483, hsa-miR-3683, hsa-miR-567, hsa-miR-423-3p,
hsa-miR-519c-3p, hsa-miR-4744, hsa-miR-205-3p, hsa-miR-195-5p, hsa-miR-185-5p, hsa-miR-6766-5p, hsa-miR-330-3p, hsa-miR-583, hsa-miR-5682, hsa-miR-125a-5p, hsa-miR-200b-3p, hsa-miR-3117-5p, hsa-miR-1273h-5p, hsa-miR-5703, hsa-miR-6875-5p, hsa-miR-29c-3p, hsa-miR-4659b-3p, hsa-miR-5692b, hsa-miR-3609, hsa-miR-4786-3p, hsa-miR-4271, hsa-miR-6870-3p, hsa-miR-6780a-5p, hsa-miR-9-5p, hsa-miR-6867-5p,
hsa-miR-6785-5p, hsa-miR-3139, hsa-miR-297, hsa-miR-3689c, hsa-miR-302d-3p, hsa-miR-3163, hsa-miR-6769b-5p, hsa-miR-424-5p, hsa-miR-92a-2-5p, hsa-miR-7160-5p, hsa-miR-718, hsa-miR-497-5p, hsa-miR-6745, hsa-miR-6871-3p, hsa-miR-3941, hsa-miR-4726-5p, hsa-miR-1908-5p, hsa-miR-7106-5p, hsa-miR-34b-3p, hsa-miR-92a-3p, hsa-miR-369-3p, hsa-miR-374b-5p, hsa-miR-6756-5p, hsa-miR-1-3p, hsa-miR-526b-3p,
hsa-miR-107, hsa-miR-670-5p, hsa-miR-101-3p, hsa-miR-21-5p, hsa-miR-4651, hsa-miR-6748-5p, hsa-miR-4640-5p, hsa-miR-6793-5p, hsa-miR-4722-5p, hsa-miR-20a-5p, hsa-miR-1276, hsa-miR-608, hsa-miR-205-5p, hsa-miR-92b-3p, hsa-miR-141-5p, hsa-miR-5688, hsa-miR-708-5p, hsa-miR-6799-5p, hsa-miR-6130, hsa-miR-1827, hsa-miR-15b-5p, hsa-miR-450a-5p, hsa-miR-4659a-3p, hsa-miR-603, hsa-miR-6780b-5p,
hsa-miR-5193, hsa-miR-409-5p, hsa-miR-95-5p, hsa-miR-5010-3p, hsa-miR-4696, hsa-miR-619-3p, hsa-miR-383-5p, hsa-miR-7-2-3p, hsa-miR-7851-3p, hsa-miR-20b-5p, hsa-miR-4524b-5p, hsa-miR-8485, hsa-miR-133a-3p, hsa-miR-199a-5p, hsa-miR-124-3p, hsa-miR-28-5p, hsa-miR-4434, hsa-miR-147a, hsa-miR-3681-3p, hsa-miR-200c-3p, hsa-miR-320a-3p, hsa-miR-4509, hsa-miR-495-3p, hsa-miR-372-3p, hsa-miR-101-5p,
hsa-miR-7-1-3p, hsa-miR-361-5p, hsa-miR-520h, hsa-miR-181a-5p, hsa-miR-6884-5p, hsa-miR-125a-3p, hsa-miR-4311, hsa-miR-4478, hsa-miR-30b-3p, hsa-miR-519b-3p, hsa-miR-660-3p, hsa-miR-1277-5p, hsa-miR-4524a-5p, hsa-miR-5692a, hsa-miR-150-5p, hsa-miR-199a-3p, hsa-miR-6878-5p, hsa-miR-373-3p, hsa-miR-29a-3p, hsa-miR-617, hsa-let-7a-5p, hsa-miR-519d-3p, hsa-miR-186-5p, hsa-miR-93-5p, hsa-miR-5694,
hsa-miR-4649-3p, hsa-miR-16-1-3p, hsa-miR-1-5p, hsa-miR-4789-5p, hsa-miR-15a-5p, hsa-miR-3689a-3p, hsa-miR-34a-5p, hsa-miR-365a-3p, hsa-miR-378a-3p, hsa-miR-206, hsa-miR-128-3p, hsa-miR-374a-5p, hsa-miR-410-3p, hsa-miR-365b-3p, hsa-miR-520g-3p, hsa-miR-4642, hsa-miR-4711-5p, hsa-miR-6883-5p, hsa-miR-598-5p, hsa-miR-374b-3p, hsa-miR-296-5p, hsa-miR-4768-3p, hsa-miR-6808-5p, hsa-miR-1293, hsa-miR-6505-3p,
hsa-miR-3662, hsa-miR-106a-5p
